Organism: Homo sapiens
Source: Enrichr library PheWeb 2019
Set type: genes mapped to variants associated with a trait
Resource: http://pheweb.sph.umich.edu/

Genes (15):
- AGAP2 (ArfGAP with GTPase domain, ankyrin repeat and PH domain 2)
- CGNL1 (cingulin like 1)
- CHL1 (cell adhesion molecule L1 like)
- CNTN1 (contactin 1)
- DAB1 (DAB adaptor protein 1)
- DLG2 (discs large MAGUK scaffold protein 2)
- FAM135B (family with sequence similarity 135 member B)
- GOLGA8S (golgin A8 family member S)
- GRID1 (glutamate ionotropic receptor delta type subunit 1)
- KIAA0513 (KIAA0513)
- PABPC1 (poly(A) binding protein cytoplasmic 1)
- PENK (proenkephalin)
- PTPRD (protein tyrosine phosphatase receptor type D)
- RRAGC (Ras related GTP binding C)
- TLN2 (talin 2)

Gene list: Cyst and pseudocyst of pancreas
